darpp32
Homo sapiens, Harmonizome dataset GeneRIF Biological Term Annotations

Set type: biological term
Association: gene-biological term associations from literature-supported statements describing functions of genes
Measurement: association by literature curation

Genes (16):
- ABCB1 (ATP binding cassette subfamily B member 1)
- BCL2 (BCL2 apoptosis regulator)
- BDNF (brain derived neurotrophic factor)
- CXCR4 (C-X-C motif chemokine receptor 4)
- DDR1 (discoidin domain receptor tyrosine kinase 1)
- DORIP1 (dopamine receptor interacting protein 1)
- DRD1 (dopamine receptor D1)
- DRD2 (dopamine receptor D2)
- EGFR (epidermal growth factor receptor)
- ERBB3 (erb-b2 receptor tyrosine kinase 3)
- MLLT3 (MLLT3 super elongation complex subunit)
- POLR1H (RNA polymerase I subunit H)
- PPP1R1B (protein phosphatase 1 regulatory inhibitor subunit 1B)
- PPP2R3A (protein phosphatase 2 regulatory subunit B''alpha)
- RACK1 (receptor for activated C kinase 1)
- TRA2B (transformer 2 beta homolog)
